Organism: Danio rerio
Source: Gene Ontology annotations
Aspect: molecular function
Evidence codes: IBA biological aspect of ancestor

Genes annotated directly (1):
- synm (synemin, intermediate filament protein): enables, IBA

GO term: vinculin binding
Binding to vinculin, a protein found in muscle, fibroblasts, and epithelial cells that binds actin and appears to mediate attachment of actin filaments to integral proteins of the plasma membrane.
Identifier: GO:0017166
Parent terms: is a cytoskeletal protein binding
